# 468 min post first-cleavage Ce

Organism: Caenorhabditis elegans
Source: WormBase development annotations

The time period encompassing the 468th minute post first cleavage at 20 Centigrade with respect to Sulston's lineage tree.

Genes expressed at this stage: WBPaper00040986 (56):
alr-1, ama-1, attf-4, C25D7.10, C50F7.5, cdc-5L, ceh-16, ceh-21, ceh-41, ceh-43, ceh-6, cep-1, cnd-1, dhhc-10, die-1, dsl-1, egl-27, egl-5, elt-1, elt-6, eor-1, F21D5.9, fkh-4, gadr-1, ges-1,
glp-1, lin-26, lin-39, lsy-27, mab-5, madf-10, mnm-2, moe-3, myrf-2, nfyb-1, nhr-171, nhr-23, nhr-25, nhr-49, nhr-68, nhr-69, pal-1, pgp-3, pha-4, R144.3, rad-54.L2, rbm-26, saeg-2, sdz-28, sup-37,
swsn-7, tbx-8, tps-2, ttx-3, unc-130, zip-8

Identifier: WBls:0000579
Parent terms: is a occurrent; is a C. elegans life stage occurring during 2-fold embryo; part of 2-fold embryo Ce
